Disease: Perry syndrome
Species: Homo sapiens
Database: Orphanet rare diseases and associated genes
Description: A rare inherited neurodegenerative disorder characterized by rapidly progressive early-onset parkinsonism, central hypoventilation, weight loss, insomnia and depression.
Identifier: ORPHA:178509
Parent terms: is a Rare parkinsonian syndrome due to genetic neurodegenerative disease; is a Rare parkinsonian syndrome due to neurodegenerative disease

Associated genes (1):
- DCTN1 (dynactin subunit 1): disease-causing germline mutation(s)
